Organism: Mus musculus
Source: Enrichr library miRTarBase 2017
Set type: experimentally supported targets of a microRNA
Resource: http://mirtarbase.mbc.nctu.edu.tw/

Genes (11):
- Isg15 (ISG15 ubiquitin-like modifier)
- Tnrc6b (trinucleotide repeat containing 6b)
- Scnn1g (sodium channel, nonvoltage-gated 1 gamma)
- Rbm47 (RNA binding motif protein 47)
- Yae1d1 (Yae1 domain containing 1)
- Tnrc6c (trinucleotide repeat containing 6c)
- Braf (B-Raf proto-oncogene, serine/threonine kinase)
- Zzz3 (zinc finger, ZZ domain containing 3)
- Rpp14 (ribonuclease P 14 subunit)
- Ehmt1 (euchromatic histone methyltransferase 1)
- Dapk1 (death associated protein kinase 1)

Gene set: mmu-miR-5116
